Organism: Homo sapiens
Source: miEAA, NPInter mature

microRNAs (57):
hsa-miR-520f-3p hsa-miR-1298-5p hsa-miR-200b-3p hsa-miR-208b-3p hsa-miR-186-3p hsa-miR-4280 hsa-miR-889-3p hsa-miR-526b-3p hsa-miR-302e hsa-miR-520e-3p hsa-miR-365a-3p hsa-miR-371a-3p hsa-miR-1184 hsa-miR-378a-3p hsa-miR-299-3p hsa-miR-4275 hsa-miR-373-3p hsa-miR-520b-3p hsa-miR-499a-3p hsa-miR-653-5p hsa-miR-641 hsa-miR-548c-3p hsa-miR-142-3p hsa-miR-422a hsa-miR-378c
hsa-miR-378b hsa-miR-520c-3p hsa-miR-223-3p hsa-miR-302d-3p hsa-miR-28-3p hsa-miR-154-3p hsa-miR-208a-3p hsa-miR-509-3p hsa-miR-4320 hsa-miR-3074-3p hsa-miR-150-3p hsa-miR-520d-5p hsa-miR-4255 hsa-miR-432-3p hsa-miR-3163 hsa-miR-100-5p hsa-miR-1269a hsa-miR-520a-5p hsa-miR-20b-3p hsa-miR-488-3p hsa-miR-302a-3p hsa-miR-890 hsa-miR-577 hsa-miR-2053 hsa-miR-372-3p
hsa-miR-616-3p hsa-miR-888-3p hsa-miR-302b-3p hsa-miR-346 hsa-miR-664a-3p hsa-miR-200c-3p hsa-miR-569

microRNA set: BAZ1A
